Relations of Homo sapiens SPDYE7P in curated interaction databases, through Pathway Commons

SPDYE7P interacts with BRD2 (BioGRID) [PMID 33961781]; BRD3 (BioGRID) [PMID 33961781]; BRD4 (BioGRID) [PMID 33961781]; CDK1 (BioGRID) [PMID 33961781]; CDK2 (BioGRID) [PMID 33961781]; CKS1B (BioGRID) [PMID 33961781]; CKS2 (BioGRID) [PMID 33961781]; IGHM (BioGRID) [PMID 33961781]; SPDYE3 (BioGRID) [PMID 33961781]; STAM (BioGRID) [PMID 33961781]; UBB (BioGRID) [PMID 33961781].